Helicobacter hepaticus ATCC 51449: curated Gene Ontology annotations
Source: UniProt-GOA
Evidence codes: IDA direct assay; IEP expression pattern; IPI physical interaction; ISS sequence or structural similarity

DNA-binding transcription repressor activity (molecular function, GO:0001217)
- fur (Ferric uptake regulation protein): enables, IPI with RefSeq:NC_004917.1 PMID:17101656

L-malate dehydrogenase (NAD+) activity (molecular function, GO:0030060)
- mdh (Malate dehydrogenase): enables, ISS

nuclease activity (molecular function, GO:0004518)
- cdtB (Endonuclease/exonuclease/phosphatase domain-containing protein): enables, IDA PMID:16143456

transcription cis-regulatory region binding (molecular function, GO:0000976)
- fur: enables, IPI with RefSeq:NC_004917.1 PMID:17101656

plasma membrane (cellular component, GO:0005886)
- corA (Magnesium transport protein CorA): located in, ISS

protein-DNA complex (cellular component, GO:0032993)
- fur: part of, IPI with RefSeq:NC_004917.1 PMID:17101656

cellular response to iron ion (biological process, GO:0071281)
- ureA (Urease subunit alpha): involved in, IEP PMID:17101656

negative regulation of DNA-templated transcription (biological process, GO:0045892)
- fur: involved in, IEP PMID:17101656
